Organism: Mus musculus
Source: miEAA, miRPathDB GO Biological process mature

microRNAs (1):
- mmu-miR-33-5p

microRNA set: response to unfolded protein
